# TBX2 (T-box transcription factor 2)

Organism: Homo sapiens
Source: ChEA3 tissue library, lung
Content: genes co-expressed with the factor in samples of this tissue

Co-expressed genes (300):
TBX5, ADGRA2, ARHGEF17, NES, KANK2, PCDHGC3, FBLN5, MRC2, MXRA8, TCF21, ZCCHC24, ZBTB47, EHD2, COL5A3, SCARF2, EMILIN1, SLC12A4, EFEMP2, ADAMTS2, CAVIN1, COL16A1, LAMB2, ARHGEF40, LRP1, ADAMTS7,
ADD1, TIMP2, PCDHGB7, DDR2, FBXL7, PARVA, FOXF2, TNS2, TMEM47, CNRIP1, RASL12, GPSM1, ENG, FAM162B, LAMA4, MMP2, NPR2, RECK, NFIX, TBX3, LTBP2, DKK3, NDN, FZD1, DCHS1,
CSDC2, PDGFRB, SSTR1, SH3RF3, PKD2, GAS6, LBH, COL6A2, NDST1, CPED1, CTIF, SYDE1, MAP4, SLC39A13, NR2F1, BACE1, MYLK, FERMT2, CSRP1, ATP2B4, HEG1, ZBTB4, CCDC50, FIBIN, EPB41L2,
SSC5D, TBX4, CSPG4, COL4A2, ANXA6, GRK5, C1QTNF5, PCOLCE, LHFPL6, SKI, COL6A3, LTBP4, DENND2A, SORBS3, DAAM2, CLIC4, ATP8B2, TAGLN, MYL9, PLPP3, PTPN21, MMP14, TSPAN9, SEMA6D, EVA1B,
PALM2AKAP2, TMEM119, SH3PXD2A, SVEP1, NID1, TIMP3, ARAP3, ZC3H7B, LRCH2, CLEC14A, HLX, EFCC1, EDNRA, COL13A1, LTBP1, COL1A2, SASH1, MRAS, TBC1D2B, HIC1, NBL1, TEK, PDZRN3, PPM1F, ACVRL1,
FBN1, MARVELD1, CALD1, AC255361.1, PHLDB1, HOXB3, RPS6KA2, CD248, RBMS2, NYNRIN, COL4A1, MFGE8, COL6A1, TAOK2, SEPTIN11, FSTL1, TNS1, DOCK6, WLS, TRAK2, FN1, TSHZ3, PIP5K1C, C14orf132, RHBDF1,
HSPA12B, ADAMTS8, MYO1C, JCAD, ADAMTS1, STARD13, PRICKLE2, COL12A1, SPARC, ADARB1, ZMIZ1, MOCS1, MYH10, IRAG1, MAMDC2, NID2, LIMS2, RGMB, PDGFRA, HTRA1, LOXL1, RBFOX2, EOGT, DLC1, ATOH8,
EPAS1, PRKG1, TMTC1, PRX, FBLN1, PCDH18, PEA15, OSR1, RAB23, WNT5A, ANTXR1, GDF10, LAMP1, CNN3, ZHX3, HDAC7, FOXL1, ARHGEF15, GJC2, PLXND1, LDB1, PLEKHM2, SCN4B, ITGA8, CORO2B,
ANO4, SHC3, ROBO4, P3H3, SGIP1, LZTR1, TRAM2, MAP1A, ARMCX2, CLMP, TPM4, MSRB3, PTPRG, MXRA7, TLN1, LDB2, CTDSP2, NAB2, DACT1, COL1A1, RHOJ, NOTCH4, RBPMS, CHRM2, VSTM4,
SMTN, ARHGEF25, FGFR1, KIRREL1, CACNA1C, HSPB2, ITGA5, ADAMTS7P3, OSBPL5, PRRX2, TOM1L2, COL5A1, TMEM158, PDE5A, SCARA3, SYNPO, EML1, GPR176, UACA, ASAP3, PALLD, PXDN, CHN1, BMPR2, ANGPTL2,
IFFO1, SLC2A10, PTH1R, MICAL1, TACC1, WNT5B, ARHGAP31, SGCB, SPON2, CASKIN2, MICAL2, DCTN1, EDNRB, B3GNT9, DENND2B, TNXB, WFS1, THRA, LPAR1, PAPSS2, GPR17, DIP2C, PGM5P4, SGCG, ADCY6,
CDH5, EVC, PMP22, CITED2, ARMCX1, PRRX1, CNTNAP1, EFS, SGCD, CLIP3, PCDH12, NTM, FAM20C, C1QTNF7, ADH1B, SMPD1, TRIM8, PRSS12, FAP, LAMB1, PRDM6, DAB2IP, DCN, CLEC3B, VAMP3
